Organism: Rattus norvegicus
Source: Alliance of Genome Resources disease annotations
Evidence codes: IEA electronic annotation

Associated genes (1):
- Mpl (MPL proto-oncogene, thrombopoietin receptor): implicated via orthology, IEA based on MPL (Hsa)

Disease: congenital amegakaryocytic thrombocytopenia 1
A congenital amegakaryocytic thrombocytopenia that is characterized by onset of thrombocytopenia and megakaryocytopenia in infancy or early childhood that has material basis in autosomal homozygous or compound heterozygous mutation in the myeloproliferative leukemia virus oncogene on chromosome 1p34.
Identifier: DOID:0061005
Synonyms: CAMT1
Parent terms: is a congenital amegakaryocytic thrombocytopenia
